Organism: Homo sapiens
Source: Harmonizome dataset GO Biological Process Annotations 2023
Set type: biological process
Association: gene-biological process associations from curated gene annotations
Measurement: association by literature curation

Genes (108):
AMBRA1 ATF6 ATG101 ATG13 BAD BECN1 BNIP3 BNIP3L C9orf72 CAMKK2 CCNY CDK16 DAPK1 DCN DEPDC5 DHRSX ENDOG EPM2A FBXO7 FLCN FOXO1 FOXO3 GNAI3 GPSM1 GSK3A
GSK3B HMGB1 HTT IFNB1 IFNG IKBKG IL4 IRGM KAT5 KDR LACRT LARP1 LRRK2 MAP3K7 MEFV MID2 MTDH NPRL2 NPRL3 OPTN ORMDL3 PAFAH1B2 PARK7 PIK3C2A PIK3CB
PIM2 PINK1 PLEKHF1 PLK2 PLK3 PRKAA1 PRKAA2 PRKD1 PRKN RB1CC1 RFPL1 RFPL2 RFPL3 RFPL4A RFPL4AL1 RNF152 ROCK1 RUFY4 SCOC SESN1 SESN2 SESN3 SETD2 SH3BP4 SH3GLB1
SIRT1 SQSTM1 STING1 STK11 SUPT5H SVIP TBK1 TFEB TICAM1 TMEM59 TP53INP1 TPCN1 TRIM13 TRIM21 TRIM22 TRIM23 TRIM32 TRIM34 TRIM38 TRIM5 TRIM58 TRIM6 TRIM65 TRIM68 TRIM8
TSC2 UFL1 ULK1 ULK2 USP20 WAC WDR24 ZC3H12A

Gene set: positive regulation of autophagy
Any process that activates, maintains or increases the rate of autophagy. Autophagy is the process in which cells digest parts of their own cytoplasm. (Gene Ontology, GO_0010508)
Link: http://amigo.geneontology.org/amigo/term/GO_0010508
